Compound: riluzole
Species: Homo sapiens
Database: DSigDB
Evidence: ChEMBL activity

Targets (4):
- CYP3A4 (cytochrome P450 family 3 subfamily A member 4): Potency 31622.8 nM; AC50 31622.8 nM
- NPC1 (NPC intracellular cholesterol transporter 1): Potency 10322.5 nM
- RAB9A (RAB9A, member RAS oncogene family): Potency 10322.5 nM
- CYP1A2 (cytochrome P450 family 1 subfamily A member 2): AC50 630.96 nM; AC50 316.23 nM
